Organism: Xenopus tropicalis
Source: Alliance of Genome Resources disease annotations
Evidence codes: IEA electronic annotation

Associated genes (1):
- fbn1 (fibrillin 1): implicated via orthology, IEA based on FBN1 (Hsa)

Disease: autosomal dominant isolated ectopia lentis 1
An isolated ectopia lentis that has material basis in heterozygous mutation in the FBN1 gene on chromosome 15q21.
Identifier: DOID:0111150
Synonyms: autosomal dominant isolated ectopia lentis; ECTOL1
Parent terms: is a autosomal dominant disease; is a isolated ectopia lentis
